GO term: 5-diphosphoinositol pentakisphosphate 1-kinase activity
Species: Candidozyma auris
Database: Gene Ontology annotations
Description: Catalysis of the reaction: ATP + 1D-myo-inositol 5-diphosphate pentakisphosphate = ADP + 1D-myo-inositol bisdiphosphate tetrakisphosphate.
Identifier: GO:0033857
Parent terms: is a diphosphoinositol pentakisphosphate kinase activity
Aspect: molecular function
Evidence codes: IEA electronic annotation

Genes annotated directly (1):
- B9J08_001297: enables, IEA
